Organism: Homo sapiens
Source: miEAA, NPInter mature

microRNAs (128):
hsa-miR-103a-2-5p, hsa-miR-106a-3p, hsa-miR-106b-3p, hsa-miR-10a-3p, hsa-miR-10b-3p, hsa-miR-1200, hsa-miR-1206, hsa-miR-1236-3p, hsa-miR-1255a, hsa-miR-1255b-5p, hsa-miR-129-5p, hsa-miR-1303, hsa-miR-133a-3p, hsa-miR-133b, hsa-miR-140-3p, hsa-miR-141-3p, hsa-miR-142-3p, hsa-miR-143-3p, hsa-miR-148b-3p, hsa-miR-150-3p, hsa-miR-151a-3p, hsa-miR-152-3p, hsa-miR-154-3p, hsa-miR-155-3p, hsa-miR-15b-5p,
hsa-miR-16-1-3p, hsa-miR-16-2-3p, hsa-miR-17-3p, hsa-miR-188-3p, hsa-miR-18a-3p, hsa-miR-18b-5p, hsa-miR-1911-3p, hsa-miR-195-3p, hsa-miR-196a-3p, hsa-miR-196b-3p, hsa-miR-199a-5p, hsa-miR-199b-5p, hsa-miR-200a-5p, hsa-miR-204-3p, hsa-miR-20a-3p, hsa-miR-20b-3p, hsa-miR-211-3p, hsa-miR-2115-3p, hsa-miR-2117, hsa-miR-212-5p, hsa-miR-216a-3p, hsa-miR-218-2-3p, hsa-miR-224-5p, hsa-miR-296-3p, hsa-miR-299-3p,
hsa-miR-29b-2-5p, hsa-miR-302a-3p, hsa-miR-302b-3p, hsa-miR-302c-3p, hsa-miR-302d-3p, hsa-miR-302e, hsa-miR-30a-3p, hsa-miR-30b-3p, hsa-miR-30c-1-3p, hsa-miR-30d-3p, hsa-miR-30e-3p, hsa-miR-3126-3p, hsa-miR-3143, hsa-miR-3167, hsa-miR-3184-3p, hsa-miR-323a-3p, hsa-miR-340-5p, hsa-miR-3529-5p, hsa-miR-372-3p, hsa-miR-373-3p, hsa-miR-374a-3p, hsa-miR-376a-3p, hsa-miR-376a-5p, hsa-miR-376b-3p, hsa-miR-378i,
hsa-miR-379-3p, hsa-miR-410-3p, hsa-miR-423-5p, hsa-miR-424-5p, hsa-miR-425-5p, hsa-miR-432-3p, hsa-miR-4458, hsa-miR-4500, hsa-miR-452-3p, hsa-miR-4676-3p, hsa-miR-4770, hsa-miR-485-3p, hsa-miR-486-3p, hsa-miR-487a-3p, hsa-miR-490-3p, hsa-miR-495-3p, hsa-miR-497-3p, hsa-miR-499a-3p, hsa-miR-503-3p, hsa-miR-512-3p, hsa-miR-519c-3p, hsa-miR-519d-3p, hsa-miR-520a-3p, hsa-miR-520a-5p, hsa-miR-520b-3p,
hsa-miR-520c-3p, hsa-miR-520d-3p, hsa-miR-520d-5p, hsa-miR-520e-3p, hsa-miR-520f-3p, hsa-miR-520g-3p, hsa-miR-520h, hsa-miR-526b-3p, hsa-miR-532-3p, hsa-miR-543, hsa-miR-544a, hsa-miR-544b, hsa-miR-548a-3p, hsa-miR-548e-3p, hsa-miR-548f-3p, hsa-miR-548g-3p, hsa-miR-5590-3p, hsa-miR-5688, hsa-miR-590-3p, hsa-miR-6088, hsa-miR-613, hsa-miR-617, hsa-miR-654-3p, hsa-miR-655-3p, hsa-miR-760,
hsa-miR-876-5p, hsa-miR-892c-3p, hsa-miR-93-3p

microRNA set: DMTF1
